microRNA set: UGUUGGG
Species: Gallus gallus
Database: miEAA, miRBase Seed family mature

microRNAs (1):
gga-miR-7441-3p
